# Bardet-Biedl syndrome 8

Organism: Mus musculus
Source: Alliance of Genome Resources disease annotations
Evidence codes: IEA electronic annotation; TAS traceable author statement

A Bardet-Biedl syndrome that has material basis in homozygous mutation in the TTC8 gene on chromosome 14q31.

Associated genes (1):
- Ttc8 (tetratricopeptide repeat domain 8): implicated via orthology, IEA based on TTC8 (Hsa) | implicated, TAS (Ttc8<tm1Reed>) PMID:21646512

Identifier: DOID:0110130
Synonyms: BBS8
Parent terms: is a Bardet-Biedl syndrome
